# HS834T

Organism: Homo sapiens
Source: Harmonizome dataset CCLE Cell Line Gene Mutation Profiles
Set type: cell line
Association: gene-cell line associations by mutation of gene in cell line
Measurement: gene mutation by hybrid capture sequencing

disease: melanoma (skin primary) (Cell Line Ontology, CLO_0004145)

Genes (77):
AAK1, ACACA, ADAM28, ADAM29, ADCK1, ADGRG4, AKAP12, ALPK1, ALPK2, ATP10A, BCL3, BCR, BRD2, CCDC170, CD40, CDK11B, CHD1, CLK2, CLTCL1, COQ8A, CRYBG1, CTBP2, CXCL12, DLC1, EDN1,
EP300, EPHA5, EPHA6, ERG, ETV1, FGFR3, FLI1, FLNA, FN1, GRIA3, GUCY2C, HIF1A, HNF1A, IL21R, ILK, ITPR2, KLK7, KSR2, LATS2, LCP1, MAML3, MAP3K1, MAP3K14, MECOM, NCAM1,
NOTCH3, NPR1, NR1H2, PAX3, PDGFRA, PGGT1B, PGR, PIK3C2G, POU5F1B, PRCC, PRKCA, PRKD3, RECQL4, RNASEL, ROBO1, RPS6KL1, SLC6A8, SMG1, SPEN, STAC2, STK31, TLN1, TP63, TRPS1, TTN,
VEGFC, ZMYM2
